Organism: Homo sapiens
Source: Harmonizome dataset DISEASES Text-mining Gene-Disease Association Evidence Scores
Set type: disease
Association: gene-disease associations from automated text-mining of biomedical literature
Measurement: association by text-mining

Genes (44):
HRAS, MAP2K2, PTPN11, MAP2K1, SOS1, SHOC2, ELN, RASA1, CHST11, NF1, GRIP1, RASGRF1, RALGDS, MFAP2, FGFR3, LAX1, SPRED1, ZHX2, PDGFD, NRAS, SPRY1, FBLN5, PDGFC, MAGEA4, KRAS,
HTN3, CLDN11, KRT15, LRPAP1, AKT1, AGL, LOX, ADD1, MSX2, PIK3CA, VCAN, BGN, LIG3, CBL, CDKN1C, SP1, IGFBP2, TYRO3, MPIG6B

Gene list: costello syndrome
OMIM mapping confirmed by DO. [SN]. (Human Disease Ontology, DOID_0050469)
